# cerebellum development

Organism: Macaca mulatta
Source: Gene Ontology annotations
Aspect: biological process
Evidence codes: IEA electronic annotation

The process whose specific outcome is the progression of the cerebellum over time, from its formation to the mature structure. The cerebellum is the portion of the brain in the back of the head between the cerebrum and the pons. In mice, the cerebellum controls balance for walking and standing, modulates the force and range of movement and is involved in the learning of motor skills.

Genes annotated directly: involved in, IEA (11):
NEUROD1, EN1, CD3E, CEND1, TTBK2, PDSS2, SEMA4C, WNT1, PTF1A, FAIM2, FOXC1

Further genes annotated to more specific terms (23):
CBLN1, CLP1, COQ8B, DLL1, FOXP2, FZD4, GRID2, HSPA5, KIF14, MDK, NAV2, NEUROD2, OGDH, OPHN1, PROX1, SEZ6, SEZ6L, SEZ6L2, TRNP1, TUBA4A, UQCRQ, WHRN, ZNF365

Identifier: GO:0021549
Parent terms: is a animal gross anatomical part developmental process; part of metencephalon development
Child terms with annotated genes: cerebellum morphogenesis (15); cerebellar cortex development (24); cerebellum vasculature morphogenesis (1)
